Organism: Homo sapiens
Source: Probes & Drugs

Targets (6):
- FFP: biochemical pActivity 4.4
- KDM4E (lysine demethylase 4E): biochemical pActivity 5.0
- LMNA (lamin A/C): biochemical pActivity 5.0
- ALDH1A1 (aldehyde dehydrogenase 1 family member A1): biochemical pActivity 4.6
- MAPT (microtubule associated protein tau): biochemical pActivity 4.8
- TGR: biochemical pActivity 4.35

Compound: PD227587
